Transcription factor: FOXA1 (forkhead box A1)
Species: Homo sapiens
Database: ChEA3 tissue library, lymphatic
Content: genes co-expressed with the factor in samples of this tissue

Co-expressed genes (300):
MAGEA2, AC142525.1, CARS1P2, TMEFF2, MAGEA3, AC133551.1, TP53TG3F, RP11-498E11.2, VCY, VCY1B, GAGE12F, GAGE12G, STEAP2, ZNF519P3, EFL1P2, HTR2C, RP11-810K23.9, EPHA6, RP11-137L10.5, RP11-744O11.2, RP11-20I6.1, NF1P2, EEF1B2P8, MME, USP54,
MAGEA12, RP11-810K23.10, GPRIN2, IGHV1OR15-6, GRK1, RP11-419C19.3, STEAP1, GPR158, RP11-1J11.1, VDAC2P1, NF1P1, OR13K1P, OR8D1, HOXB13, ARHGEF26, RLN1, AP1M2, ZBBX, BCAP31P1, MAGEA6, USP24P1, IL1RAPL1, NBEAP1, GAGE1, RP11-476J6.1,
OR52E7P, GTF2IP3, TTC6, CSAG1, PPP3CA, AR, RP11-419C19.1, RP11-566K19.11, NF1P9, RBBP8NL, RAB6C, FBXL17, EPB41L4B, PATE3, RP11-429A20.2, SACK1A, ZNF519P2, RP11-32B5.2, RP11-566K19.8, OR11J2P, PPFIA2, TMEM125, CSAG4, GAGE13, DNASE2B,
RP11-341B24.3, PHF2P2, RPS26P5, LDHAL6EP, RP11-478B11.2, STX19, HMGN1P12, OR7E96P, CTC-830E23.1, RP11-497H16.8, RANBP3L, GTF2H2, RNF224, AC009237.2, RP11-1081M5.3, CARTPT, KLHL1, CLDN7, RP11-928F19.3, PKP3, OR8F1P, OCLN, SLC4A4, SYCE3, MAOA,
MIA3, OR8B1P, CH17-38B12.4, CNTNAP4, CYP2C19, GULP1, RP11-500K19.2, OR8D2, PRKD1, NCAM2, FOLH1, OR52Q1P, COX7B2, OR11J5P, RP11-299A16.1, AC124312.1, HOXC13, PTGFR, DBT, OR8B4, RP11-15B17.2, OR52E4, AKAP8P1, RP11-241F15.3, SNX18P12,
SLC30A4, C10orf62, RP11-512G4.1, POTEI, CYP2C58P, BDP1, FAAH, GARIN6, RP11-846F4.10, RP11-241F15.10, USP43, CLDN12, RDH11, RP11-548K12.3, ARHGAP42P1, DSC2, OR13H1, RP11-678L1.1, PLA2G4F, CDRT15P10, BNIP3P39, SP9, ADGRG6, DEUP1, OR7E91P,
KB-1562D12.3, RP11-241F15.1, PRAC1, RP5-1046G13.2, ARFGEF3, LAMA3, GRHL2, ANK3, CMTM4, CYP4F30P, NAALADL2, SNX18P2, STXBP5L, LUZP2, TP53TG3B, DEFB126, AMELX, CSMD1, TBX3, RNF225, MAGEC2, SYT4, BSNDP2, MAGEA2B, NETO1,
RP11-268G12.2, NKX3-1, TMEM52, RAB6C-AS1, KCNN2, RP11-285M22.2, CSPG5, RP11-400G3.3, CXADRP2, CDS1, RP11-439M15.1, MYO6, NUDT12, RP11-521A24.1, CTC-535M15.1, PEG3, WDR72, C1orf116, OR8X1P, CYP4F27P, TNFRSF19, RP11-533K9.3, CFAP276, CTC-461H2.2, FOXD4L5,
CPNE3, CLGN, PDE10A, SVIP, ACP3, ACACA, AC018865.11, TMEM144, THAP12P4, CREB3L4, RAB6D, RP11-1084J3.3, EDN2, TMC4, RPL12P20, OR1AA1P, SSX2IP, DDC, PCDHB5, OR8B9P, ENDOD1, RP11-629O19.1, ISCA1P4, OPRK1, OR8B6P,
LRBA, PRAC2, DSEL, UGT2B17, ARHGAP42P2, RP11-140C18.2, MANEA, RP1-206D15.5, SDHDP1, RP11-346C16.6, KLKP1, CDK19, PAGE1, CFAP69, PRR15L, CLDN8, WI2-2118C23.2, RBMY2YP, KLK4, SLITRK3, RP11-554D14.3, C9orf152, AMD1, ITPRID2, GAGE12J,
ARG2, LRRC31, OR10D3, ERI2, RP11-12N13.2, SPDEF, SETD7, RLN2, AIDA, NIPSNAP3A, CDC42EP3P1, KDM6A, AC003989.3, OR8B2, DHRS7, RP11-1315F8.2, RP11-173M1.5, OR8G5, OR8G3, RIT2, ALDH6A1, RWDD2A, ZNF648, SI, OR52E6,
RP11-40A7.2, JPT2, OR51A9P, ADGRV1, CLUL1, SH3RF1, GLYATL1, HNRNPA1P73, COX7A2P1, MTND4P17, SLC9A2, MTCO3P38, CHPT1, AC018865.5, AMACR, ZG16B, RP11-72M10.4, CFAP52, PYCR1, GTF2H2B, SELENBP1, IDH1, MKRN2OS, TLCD1, CTA-444M12.3
